Compound: PSEUDOEPHEDRINE
Species: Homo sapiens
Database: DSigDB
Evidence: approved drug, ChEMBL activity

Targets (10):
- GLA (galactosidase alpha): Potency 25118.9 nM
- ALOX15 (arachidonate 15-lipoxygenase): Potency 398.1 nM
- HSD17B10 (hydroxysteroid 17-beta dehydrogenase 10): Potency 631.0 nM; Potency 1584.9 nM
- CYP2C9 (cytochrome P450 family 2 subfamily C member 9): Potency 794.3 nM
- CYP2C19 (cytochrome P450 family 2 subfamily C member 19): Potency 1584.9 nM
- THPO (thrombopoietin): Potency 3162.3 nM
- CYP3A4 (cytochrome P450 family 3 subfamily A member 4): Potency 19952.6 nM
- CYP2D6 (cytochrome P450 family 2 subfamily D member 6 (gene/pseudogene)): Potency 12589.3 nM
- ALOX15B (arachidonate 15-lipoxygenase type B): Potency 631.0 nM
- PKM (pyruvate kinase M1/2): Potency 7943.3 nM
